Organism: Homo sapiens
Source: CellMarker 2.0
Tissue: Brain
Condition: normal

Marker genes (1):
- CD34 (CD34 molecule): experiment (PMID 35016005)

Cell type: Endocrine cell, Brain
Cell Ontology: CL:0000163
Papers: Quiescent human glioblastoma cancer stem cells drive tumor initiation, expansion, and recurrence following chemotherapy. Developmental cell 2022 (PMID 35016005)
